Organism: Candida parapsilosis CDC317
Source: Gene Ontology annotations
Aspect: molecular function
Evidence codes: IEA electronic annotation

Genes annotated directly: enables, IEA (5):
APT1, CPAR2_208360, HIS7, HPT1, MEU1

Further genes annotated to more specific terms (1):
RIT1

GO term: pentosyltransferase activity
Catalysis of the transfer of a pentosyl group from one compound (donor) to another (acceptor).
Identifier: GO:0016763
Synonyms: transferase activity, transferring pentosyl groups
Parent terms: is a glycosyltransferase activity
Child terms with annotated genes: tRNA adenosine(64)-2'-O-ribosylphosphate transferase activity (1); purine phosphoribosyltransferase activity (1)
